Structure: Cpppaap
Species: Caenorhabditis elegans
Database: WormBase anatomy annotations
Description: Embryonic cell of pedigree Cpppaap.
Identifier: WBbt:0006187
Parent terms: is a body wall muscle cell from C lineage; is a embryonic cell; is a DMR muscle

Genes expressed here (3):
- hcp-3 (Histone H3-like centromeric protein hcp-3): uncertain, WBPaper00005281
- hlh-1 (Myoblast determination protein 1 homolog): WBPaper00001358; WBPaper00002044
- pha-1 (F-box domain-containing protein;FTH domain-containing protein): WBPaper00002047
